calcium-dependent carbohydrate binding
Homo sapiens, Gene Ontology annotations

Binding to a carbohydrate in the presence of calcium.

Identifier: GO:0120153
Parent terms: is a carbohydrate binding
Aspect: molecular function
Evidence codes: IDA direct assay

Genes annotated directly (1):
- COLEC11 (collectin subfamily member 11): enables, IDA PMID:25912189
